Organism: Drosophila melanogaster
Source: Gene Ontology annotations
Aspect: biological process
Evidence codes: IMP mutant phenotype

Genes annotated directly (1):
- nbs (nbs): involved in, IMP PMID:16710445

Further genes annotated to more specific terms (32):
- 14-3-3epsilon (14-3-3epsilon)
- Cdk1 (Cyclin-dependent kinase 1)
- CG10177 (uncharacterized protein)
- CG10336 (uncharacterized protein)
- CG43295 (uncharacterized protein)
- CG9578 (uncharacterized protein)
- CHES-1-like (Checkpoint suppressor 1-like)
- Claspin (claspin)
- Dsor1 (Downstream of raf1)
- Fancd2 (Fancd2)
- Gcn2 (Gcn2)
- gpp (grappa)
- grp (grapes)
- Hus1-like (Hus1-like)
- l(2)dtl (lethal-(2)-denticleless)
- lok (loki)
- mei-41 (meiotic 41)
- Mnn1 (Menin 1)
- mof (males absent on the first)
- mre11 (meiotic recombination 11)
- mus101 (mutagen-sensitive 101)
- mus304 (mutagen-sensitive 304)
- mus81 (mus81)
- p53 (p53)
- Rad1 (Radiation insensitive 1)
- Rad17 (Rad17)
- Rad9 (Rad9)
- RfC4 (Replication factor C subunit 4)
- Set8 (SET domain containing 8)
- Tctp (Translationally controlled tumor protein)
- tefu (telomere fusion)
- timeout (timeout)

GO term: signal transduction in response to DNA damage
A cascade of processes induced by the detection of DNA damage within a cell.
Identifier: GO:0042770
Synonyms: DNA damage response, signal transduction; response to DNA damage stimulus by intracellular signaling cascade
Parent terms: is a DNA damage response; is a intracellular signal transduction
Child terms with annotated genes: DNA damage checkpoint signaling (31); DNA damage response, signal transduction by p53 class mediator (2)
